# MP_SMALL_MEIBOMIAN_GLAND

Organism: Mus musculus
Source: MSigDB 2026.2.Mm, Mammalian Phenotype Ontology

decreased size of the meibum-secreting modified lobulated sebaceous glands located at the rim of the eyelids inside the tarsal plate

Members (7):
Hsd3b6 Bmal1 Hr Soat1 Scd1 Tgfa Twist2

Exact source: MP:0013388
